PD226686
Homo sapiens, Probes & Drugs

Targets (8):
- POLB (DNA polymerase beta): biochemical pActivity 5.05
- HPGD (15-hydroxyprostaglandin dehydrogenase): biochemical pActivity 4.95
- KMT2A (lysine methyltransferase 2A): biochemical pActivity 4.75
- L3MBTL1 (L3MBTL histone methyl-lysine binding protein 1): biochemical pActivity 4.4
- MCL1 (MCL1 apoptosis regulator, BCL2 family member): biochemical pActivity 5.61
- MEN1 (menin 1): biochemical pActivity 4.75
- MAPT (microtubule associated protein tau): biochemical pActivity 4.97
- TDP1 (tyrosyl-DNA phosphodiesterase 1): biochemical pActivity 4.05
